microRNA set: negative regulation of exosomal secretion (GO:1903542)
Species: Homo sapiens
Database: miEAA, GO Annotations indirect mature

microRNAs (150):
- hsa-miR-1197
- hsa-miR-1199-5p
- hsa-miR-1226-3p
- hsa-miR-124-3p
- hsa-miR-1249-5p
- hsa-miR-125b-5p
- hsa-miR-128-3p
- hsa-miR-1283
- hsa-miR-1303
- hsa-miR-130b-5p
- hsa-miR-1321
- hsa-miR-149-3p
- hsa-miR-150-5p
- hsa-miR-155-5p
- hsa-miR-181a-5p
- hsa-miR-193b-5p
- hsa-miR-19a-3p
- hsa-miR-19b-3p
- hsa-miR-2116-3p
- hsa-miR-216a-3p
- hsa-miR-216b-3p
- hsa-miR-2355-3p
- hsa-miR-25-3p
- hsa-miR-26b-5p
- hsa-miR-299-3p
- hsa-miR-302b-5p
- hsa-miR-302c-5p
- hsa-miR-302d-5p
- hsa-miR-3117-3p
- hsa-miR-3124-5p
- hsa-miR-3143
- hsa-miR-3153
- hsa-miR-3169
- hsa-miR-3173-3p
- hsa-miR-3183
- hsa-miR-3187-3p
- hsa-miR-32-5p
- hsa-miR-324-3p
- hsa-miR-329-3p
- hsa-miR-335-5p
- hsa-miR-3614-3p
- hsa-miR-3615
- hsa-miR-362-3p
- hsa-miR-363-3p
- hsa-miR-367-3p
- hsa-miR-3681-3p
- hsa-miR-370-3p
- hsa-miR-377-3p
- hsa-miR-382-3p
- hsa-miR-3913-3p
- hsa-miR-4435
- hsa-miR-4437
- hsa-miR-4469
- hsa-miR-4510
- hsa-miR-4639-3p
- hsa-miR-4663
- hsa-miR-4672
- hsa-miR-4701-5p
- hsa-miR-4713-5p
- hsa-miR-4723-3p
- hsa-miR-4728-5p
- hsa-miR-4731-3p
- hsa-miR-4739
- hsa-miR-4755-3p
- hsa-miR-4756-5p
- hsa-miR-4759
- hsa-miR-4768-5p
- hsa-miR-4769-3p
- hsa-miR-4779
- hsa-miR-4801
- hsa-miR-4803
- hsa-miR-483-5p
- hsa-miR-488-3p
- hsa-miR-5094
- hsa-miR-5186
- hsa-miR-526b-5p
- hsa-miR-532-3p
- hsa-miR-548ac
- hsa-miR-548ae-3p
- hsa-miR-548ah-3p
- hsa-miR-548aj-3p
- hsa-miR-548am-3p
- hsa-miR-548aq-3p
- hsa-miR-548bb-3p
- hsa-miR-548d-3p
- hsa-miR-548h-3p
- hsa-miR-548j-3p
- hsa-miR-548m
- hsa-miR-548s
- hsa-miR-548x-3p
- hsa-miR-548z
- hsa-miR-5580-5p
- hsa-miR-5590-5p
- hsa-miR-561-5p
- hsa-miR-5681a
- hsa-miR-5690
- hsa-miR-5696
- hsa-miR-588
- hsa-miR-603
- hsa-miR-6074
- hsa-miR-6127
- hsa-miR-6129
- hsa-miR-6130
- hsa-miR-6133
- hsa-miR-642a-5p
- hsa-miR-6715b-3p
- hsa-miR-6730-5p
- hsa-miR-6733-5p
- hsa-miR-6739-5p
- hsa-miR-6741-3p
- hsa-miR-6748-5p
- hsa-miR-6751-3p
- hsa-miR-6758-3p
- hsa-miR-6759-5p
- hsa-miR-676-3p
- hsa-miR-6768-5p
- hsa-miR-6769b-3p
- hsa-miR-6780a-3p
- hsa-miR-6783-5p
- hsa-miR-6785-5p
- hsa-miR-6793-5p
- hsa-miR-6797-5p
- hsa-miR-6807-5p
- hsa-miR-6812-3p
- hsa-miR-6817-3p
- hsa-miR-6817-5p
- hsa-miR-6830-5p
- hsa-miR-6833-3p
- hsa-miR-6835-5p
- hsa-miR-6845-3p
- hsa-miR-6847-3p
- hsa-miR-6867-3p
- hsa-miR-6873-3p
- hsa-miR-6881-3p
- hsa-miR-6881-5p
- hsa-miR-6882-3p
- hsa-miR-6883-5p
- hsa-miR-6891-5p
- hsa-miR-6892-3p
- hsa-miR-6893-3p
- hsa-miR-7110-3p
- hsa-miR-7111-3p
- hsa-miR-7113-3p
- hsa-miR-7977
- hsa-miR-8083
- hsa-miR-8485
- hsa-miR-877-3p
- hsa-miR-92a-3p
- hsa-miR-92b-3p
- hsa-miR-935
